Organism: Homo sapiens
Source: Orphanet rare diseases and associated genes

Associated genes (1):
- CPS1 (carbamoyl-phosphate synthase 1): disease-causing germline mutation(s) (loss of function), PMID:20800523

Disease: Carbamoyl-phosphate synthetase 1 deficiency
A rare, severe disorder of urea cycle metabolism typically characterized by either a neonatal-onset of severe hyperammonemia that occurs few days after birth and manifests with lethargy, vomiting, hypothermia, seizures, coma and death or a presentation outside the newborn period at any age with (sometimes) milder symptoms of hyperammonemia.
Identifier: ORPHA:147
Parent terms: is a Disorder of urea cycle metabolism and ammonia detoxification
